Organism: Saccharomyces cerevisiae S288C
Source: Saccharomyces Genome Database phenotype annotations

Genes whose perturbation gives this phenotype (5):
- ARH1 (NADPH-adrenodoxin reductase): repressible, classical genetics PMID:20534343
- CAT5 (putative monooxygenase CAT5): reduction of function, classical genetics, significant reduction in the content of CoQ6 relative to wt in the strain containing the phosphomime PMID:28357388
- COQ11 (ubiquinone biosynthesis protein COQ11): null, classical genetics PMID:25631044
- PTC7 (type 2C protein phosphatase PTC7): null, classical genetics, significantly lower CoQ6 content relative to wt PMID:28357388
- YAH1 (adrenodoxin): repressible, classical genetics PMID:20534343

Phenotype: chemical compound accumulation: decreased (ubiquinone-6)
Parent terms: is a chemical compound accumulation: decreased
